GO term: regulation of retrograde transport, endosome to Golgi
Species: Mus musculus
Database: Gene Ontology annotations
Description: Any process that modulates the frequency, rate or extent of retrograde transport, endosome to Golgi.
Identifier: GO:1905279
Synonyms: regulation of retrograde (endosome to Golgi) transport
Parent terms: is a regulation of intracellular transport; is a regulation of vesicle-mediated transport
Regulates: regulates retrograde transport, endosome to Golgi
Child terms with annotated genes: negative regulation of retrograde transport, endosome to Golgi (1); positive regulation of retrograde transport, endosome to Golgi (1)
Aspect: biological process
Evidence codes: IEA electronic annotation; ISO sequence orthology; ISS sequence or structural similarity; NAS non-traceable author statement

Genes annotated directly (4):
- Atp9a (ATPase, class II, type 9A): involved in, ISS; IEA; ISO
- Lrrk2 (leucine-rich repeat kinase 2): involved in, IEA; ISO
- Rab29 (RAB29, member RAS oncogene family): involved in, NAS PMID:23395371; ISO
- Usp7 (ubiquitin specific peptidase 7): involved in, ISO

Further genes annotated to more specific terms (2):
- Arfip1 (ARF interacting protein 1)
- Eipr1 (EARP complex and GARP complex interacting protein 1)
